# inositol metabolic process

Organism: Xenopus laevis
Source: Gene Ontology annotations
Aspect: biological process
Evidence codes: ISS sequence or structural similarity

The chemical reactions and pathways involving inositol, 1,2,3,4,5,6-cyclohexanehexol, a growth factor for animals and microorganisms.

Genes annotated directly (1):
- ppip5k2.L (diphosphoinositol pentakisphosphate kinase 2 L homeolog): acts upstream of or within, ISS

Further genes annotated to more specific terms (9):
- isyna1.S (inositol-3-phosphate synthase 1 S homeolog)
- impa2.S (inositol(myo)-1(or 4)-monophosphatase 2 S homeolog)
- bpnt2.S (3'(2'), 5'-bisphosphate nucleotidase 2 S homeolog)
- impa1.L (inositol(myo)-1(or 4)-monophosphatase 1 L homeolog)
- impa2.L (inositol(myo)-1(or 4)-monophosphatase 2 L homeolog)
- miox.L (myo-inositol oxygenase L homeolog)
- isyna1.L (inositol-3-phosphate synthase 1 L homeolog)
- impa1.S (inositol(myo)-1(or 4)-monophosphatase 1 S homeolog)
- miox.S (myo-inositol oxygenase S homeolog)

Identifier: GO:0006020
Synonyms: inositol metabolism; vitamin Bh metabolic process; vitamin Bh metabolism
Parent terms: is a polyol metabolic process
Child terms with annotated genes: inositol biosynthetic process (7); inositol catabolic process (2)
